Organism: Danio rerio
Source: Gene Ontology annotations
Aspect: biological process
Evidence codes: ISS sequence or structural similarity

Genes annotated directly (1):
- tcf21 (transcription factor 21): involved in, ISS

Further genes annotated to more specific terms (13):
- ambra1a (autophagy and beclin 1 regulator 1a)
- ambra1b (autophagy and beclin 1 regulator 1b)
- brca2 (BRCA2 DNA repair associated)
- cyp11c1 (cytochrome P450, family 11, subfamily C, polypeptide 1)
- cyp19a1a (cytochrome P450 family 19 subfamily A member 1a)
- cyp19a1b (cytochrome P450 family 19 subfamily A member 1b)
- ddx4 (DEAD-box helicase 4)
- dmrt1 (doublesex and mab-3 related transcription factor 1)
- foxp3a (forkhead box P3a)
- fshb (follicle stimulating hormone subunit beta)
- lhb (luteinizing hormone subunit beta)
- pla2g4aa (phospholipase A2, group IVAa (cytosolic, calcium-dependent))
- ythdf2 (YTH N6-methyladenosine RNA binding protein F2)

GO term: reproductive structure development
The reproductive developmental process whose specific outcome is the progression of somatic structures that will be used in the process of creating new individuals from one or more parents, from their formation to the mature structures.
Identifier: GO:0048608
Parent terms: is a developmental process involved in reproduction; is a anatomical structure development; part of reproductive system development
Child terms with annotated genes: gonad development (14)
